Organism: Homo sapiens
Source: miEAA, miRPathDB GO Biological process mature

microRNAs (2):
- hsa-miR-2355-3p
- hsa-miR-9-5p

microRNA set: amygdala development
